Organism: Sus scrofa
Source: Gene Ontology annotations
Aspect: biological process
Evidence codes: IEA electronic annotation

Genes annotated directly (1):
- PLPPR4 (phospholipid phosphatase related 4): involved in, IEA

Further genes annotated to more specific terms (9):
- ACSL1 (acyl-CoA synthetase long chain family member 1)
- LOC100511343 (platelet glycoprotein 4)
- LOC102168060
- RPS6KB1 (ribosomal protein S6 kinase B1)
- SLC27A1 (solute carrier family 27 member 1)
- SLC27A4 (solute carrier family 27 member 4)
- SLC27A5 (solute carrier family 27 member 5)
- SLC27A6 (solute carrier family 27 member 6)
- SLC2A1 (solute carrier family 2 member 1)

GO term: lipid import into cell
The directed movement of a lipid from outside of a cell into a cell. This may occur via transport across the plasma membrane or via endocytosis.
Identifier: GO:0140354
Parent terms: is a lipid transport
Child terms with annotated genes: long-chain fatty acid import into cell (8); vitamin A import into cell (1)
